Set: Human rhinovirus A68 2C
Species: Homo sapiens
Database: Enrichr library Virus-Host PPI P-HIPSTer 2020
Set type: human proteins that interact, or are predicted to interact, with a virus or viral protein
Resource: http://phipster.org/

Genes (35):
ATAD3A, ATM, BRCA1, CSNK2A1, ELAVL1, FIGNL1, FN1, GRB2, KATNA1, KATNAL1, KATNAL2, MCM7, PAICS, PKM, PSMC1, PSMC4, PSMC6, RAD23B, SFN, SPG7, SRC, STAT1, STAT3, TAP2, TERF1,
TERF2, TK1, UBD, VCP, YWHAB, YWHAE, YWHAG, YWHAH, YWHAQ, YWHAZ
